# cholesterol transport (GO:0030301)

Organism: Drosophila melanogaster
Source: FlyEnrichr library GO Biological Process GeneRIF Predicted zscore
Set type: genes predicted for the term from their co-expression with genes already linked to it

Genes (33):
Magi, Rok, dia, Fak, T48, Pak3, dap, Notum, Rac2, da, S, ssp2, AP-1gamma, l(2)gd1, CrebA, peb, ttk, gcm, MTF-1, Myo31DF, Ptp4E, wts, Best1, Prestin, GlcT,
CrebB, Exo84, Mkk4, hid, Sec15, mew, Ets97D, S6kII
